PMC9671524-main.pdf-2-STAT1 STAT1
Homo sapiens, Enrichr library Rummagene transcription factors

Study: PMC9671524
Set type: gene sets mined from supplementary tables of open-access papers
Resource: https://rummagene.com/

Genes (16):
- BCL2L1 (BCL2 like 1)
- CDC42 (cell division cycle 42)
- CREBBP (CREB binding lysine acetyltransferase)
- EGFR (epidermal growth factor receptor)
- ERBB2 (erb-b2 receptor tyrosine kinase 2)
- GSK3B (glycogen synthase kinase 3 beta)
- HSP90AB1 (heat shock protein 90 alpha family class B member 1)
- HSP90AB3P (heat shock protein 90 alpha family class B member 3, pseudogene)
- IGF1R (insulin like growth factor 1 receptor)
- MET (MET proto-oncogene, receptor tyrosine kinase)
- NFKB1 (nuclear factor kappa B subunit 1)
- PIK3CB (phosphatidylinositol-4,5-bisphosphate 3-kinase catalytic subunit beta)
- PIK3CD (phosphatidylinositol-4,5-bisphosphate 3-kinase catalytic subunit delta)
- PIK3R1 (phosphoinositide-3-kinase regulatory subunit 1)
- PRKCA (protein kinase C alpha)
- PTK2 (protein tyrosine kinase 2)
